# UCH proteinases

Organism: Rattus norvegicus
Source: Reactome, Enrichment Map gene sets
Note: members projected from human orthologs

Genes (72):
- Actb (actin, beta)
- Actl6a (actin-like 6A)
- Actr5 (actin related protein 5)
- Actr8 (actin related protein 8)
- Adrm1 (ADRM1 26S proteasome ubiquitin receptor)
- Asxl1 (ASXL transcriptional regulator 1)
- Asxl2 (ASXL transcriptional regulator 2)
- Bap1 (BRCA1 associated deubiquitinase 1)
- Bard1 (BRCA1 associated RING domain 1)
- ENSRNOG00000062927
- Foxk1 (forkhead box K1)
- Foxk2 (forkhead box K2)
- H2ac10 (H2A clustered histone 10)
- H2ac18 (H2A clustered histone 18)
- H2ac25 (H2A clustered histone 25)
- H2ac4 (H2A clustered histone 4)
- H2aj (H2A.J histone)
- Hcfc1 (host cell factor C1)
- Ino80 (INO80 complex ATPase subunit)
- Ino80b (INO80 complex subunit B)
- Ino80c (INO80 complex subunit C)
- Ino80d (INO80 complex subunit D)
- Ino80e (INO80 complex subunit E)
- Kdm1b (lysine demethylase 1B)
- Mbd5 (methyl-CpG binding domain protein 5)
- Mbd6 (methyl-CpG binding domain protein 6)
- Mcrs1 (microspherule protein 1)
- Nedd8 (NEDD8 ubiquitin like modifier)
- Nfrkb (nuclear factor related to kappa B binding protein)
- Ogt (O-linked N-acetylglucosamine (GlcNAc) transferase)
- Psma1 (proteasome 20S subunit alpha 1)
- Psma2 (proteasome 20S subunit alpha 2)
- Psma3 (proteasome 20S subunit alpha 3)
- Psma4 (proteasome 20S subunit alpha 4)
- Psma5 (proteasome 20S subunit alpha 5)
- Psma6 (proteasome 20S subunit alpha 6)
- Psma7 (proteasome 20S subunit alpha 7)
- Psmb1 (proteasome 20S subunit beta 1)
- Psmb2 (proteasome 20S subunit beta 2)
- Psmb3 (proteasome 20S subunit beta 3)
- Psmb4 (proteasome 20S subunit beta 4)
- Psmb5 (proteasome 20S subunit beta 5)
- Psmb6 (proteasome 20S subunit beta 6)
- Psmb6l1 (proteasome 20S subunit beta 6 like 1)
- Psmb7 (proteasome 20S subunit beta 7)
- Psmc1 (proteasome 26S subunit, ATPase 1)
- Psmc2 (proteasome 26S subunit, ATPase 2)
- Psmc3 (proteasome 26S subunit, ATPase 3)
- Psmc4 (proteasome 26S subunit, ATPase 4)
- Psmc5 (proteasome 26S subunit, ATPase 5)
- Psmc6 (proteasome 26S subunit, ATPase 6)
- Psmd1 (proteasome 26S subunit, non-ATPase 1)
- Psmd11 (proteasome 26S subunit, non-ATPase 11)
- Psmd12 (proteasome 26S subunit, non-ATPase 12)
- Psmd13 (proteasome 26S subunit, non-ATPase 13)
- Psmd14 (proteasome 26S subunit, non-ATPase 14)
- Psmd2 (proteasome 26S subunit ubiquitin receptor, non-ATPase 2)
- Psmd3 (proteasome 26S subunit, non-ATPase 3)
- Psmd6 (proteasome 26S subunit, non-ATPase 6)
- Psmd7 (proteasome 26S subunit, non-ATPase 7)
- Psmd8 (proteasome 26S subunit, non-ATPase 8)
- Rps27a (ribosomal protein S27a)
- Ruvbl1 (RuvB-like AAA ATPase 1)
- Senp8 (SUMO peptidase family member, NEDD8 specific)
- Tfpt (TCF3 fusion partner)
- Ubb (ubiquitin B)
- Ubbl1 (ubiquitin B like 1)
- Ubc (ubiquitin C)
- Uchl1 (ubiquitin C-terminal hydrolase L1)
- Uchl3 (ubiquitin C-terminal hydrolase L3)
- Uchl5 (ubiquitin C-terminal hydrolase L5)
- Yy1 (YY1 transcription factor)

Identifier: R-RNO-5689603.1
